thyroid hormone transport
Xenopus tropicalis, Gene Ontology annotations

The directed movement of thyroid hormone into, out of or within a cell, or between cells, by means of some agent such as a transporter or pore.

Identifier: GO:0070327
Parent terms: is a hormone transport
Aspect: biological process
Evidence codes: IBA biological aspect of ancestor; IEA electronic annotation

Genes annotated directly (3):
- slc16a10 (solute carrier family 16 member 10): involved in, IBA
- slc16a2 (solute carrier family 16, member 2 (thyroid hormone transporter)): involved in, IBA
- ttr (transthyretin): acts upstream of or within, IEA
